Phenotype: hyperpnea
Species: Rattus norvegicus
Database: Rat Genome Database, Mammalian Phenotype annotations
Description: breathing that is deeper and more rapid than normal
Identifier: MP:0010946
Synonyms: hyperpnoea
Parent terms: is a abnormal breathing pattern

Genes whose perturbation gives this phenotype (1):
- Mecp2 (methyl CpG binding protein 2): PMID:27313794
